Organism: Homo sapiens
Source: Probes & Drugs

Targets (6):
- DDR1 (discoidin domain receptor tyrosine kinase 1): inhibitor; biochemical pActivity 5.99
- FLT1 (fms related receptor tyrosine kinase 1): biochemical pActivity 6.86
- KDR (kinase insert domain receptor): biochemical pActivity 6.86
- RET (ret proto-oncogene): inhibitor; biochemical pActivity 6.46
- RIPK1 (receptor interacting serine/threonine kinase 1): cellular pActivity 6.5
- TEK (TEK receptor tyrosine kinase): biochemical pActivity 6.42

Compound: GW795486X
